# Epiphyseal_growth_plate

Organism: Homo sapiens
Source: Enrichr library Jensen TISSUES
Set type: genes or proteins expressed in a tissue or cell type
Resource: http://tissues.jensenlab.org/

Genes (33):
ACAN, ACP5, BGLAP, BMP2, CNMD, COL10A1, COL2A1, COMP, EPYC, EXT1, EXT2, FGF18, FGF2, FGFR3, GDF5, IGF1, IGF2, IHH, MATN1, MATN3, MMP13, MSLNL, PTH, PTH1R, PTHLH,
RUNX2, SHOX, SLC26A2, SOX5, SOX6, SOX9, SP7, VEGFA
